Organism: Homo sapiens
Source: Harmonizome dataset GeneRIF Biological Term Annotations
Set type: biological term
Association: gene-biological term associations from literature-supported statements describing functions of genes
Measurement: association by literature curation

Genes (8):
- SLC46A1 (solute carrier family 46 member 1)
- FOLR1 (folate receptor alpha)
- ABCC3 (ATP binding cassette subfamily C member 3)
- ABCG2 (ATP binding cassette subfamily G member 2 (JR blood group))
- ABCC1 (ATP binding cassette subfamily C member 1 (ABCC1 blood group))
- DCC (DCC netrin 1 receptor)
- MTHFR (methylenetetrahydrofolate reductase)
- RFC1 (replication factor C subunit 1)

Gene set: folates
